# Cpp

Organism: Caenorhabditis elegans
Source: WormBase anatomy annotations

embryonic cell

Genes expressed here (13):
- sdz-33 (F-box associated domain-containing protein sdz-33): WBPaper00024645
- sdz-36 (SKN-1 Dependent Zygotic transcript): WBPaper00024645
- inx-3 (Innexin-3): WBPaper00005835
- scc-1 (Sister chromatid cohesion protein 1): WBPaper00005937
- hcp-3 (Histone H3-like centromeric protein hcp-3): uncertain, WBPaper00005281
- sun-1 (Sun domain-containing protein 1): WBPaper00006526
- plp-1 (Transcriptional activator plp-1): WBPaper00032400
- nhr-2 (Nuclear hormone receptor family member nhr-2): WBPaper00040986; WBPaper00002779
- mrg-1 (Mortality factor related protein 1): WBPaper00028985
- pal-1 (Homeobox protein pal-1): WBPaper00002573; WBPaper00004499 | uncertain, WBPaper00025032
- mes-3 (Polycomb protein mes-3): WBPaper00005019
- unc-40 (Netrin receptor unc-40): WBPaper00002571
- sdz-4 (F-box domain-containing protein): WBPaper00024645

Genes expressed here: WBPaper00040986 (9):
- aptf-4 (Transcription factor aptf-4)
- B0310.2 (C2H2-type domain-containing protein;Putative zinc finger protein B0310.2)
- die-1 (C2H2-type domain-containing protein)
- egl-27 (Egg-laying defective protein 27;GATA-type domain-containing protein)
- F38C2.7 (C3H1-type domain-containing protein)
- hmg-11 (HMG)
- hnd-1 (Hand transcription factor 1)
- hsp-3 (Heat shock 70 kDa protein C)
- ref-1 (Regulator of fusion ref-1)

Identifier: WBbt:0006416
Parent terms: is a embryonic cell
